Organism: Homo sapiens
Source: Gene Ontology annotations
Aspect: biological process
Evidence codes: IDA direct assay

Genes annotated directly (1):
- VEGFA (vascular endothelial growth factor A): involved in, IDA PMID:31915155

Complexes and other annotated entities (1):
- Vascular endothelial growth factor A complex: involved in, IDA PMID:31915155

GO term: positive regulation of endothelial cell chemotaxis by VEGF-activated vascular endothelial growth factor receptor signaling pathway
The series of molecular signals initiated by the binding of a vascular endothelial growth factor (VEGF) to its receptor on the surface of a cell, which activates or increases the frequency, rate or extent of endothelial cell chemotaxis.
Identifier: GO:0038033
Synonyms: positive regulation of endothelial cell chemotaxis by VEGF-activated vascular endothelial growth factor receptor signalling pathway; positive regulation of endothelial cell chemotaxis by VEGF/VEGFR signaling pathway; VEGF-VEGFR-induced endothelial cell chemotaxis
Parent terms: is a positive regulation of cell migration by vascular endothelial growth factor signaling pathway; is a vascular endothelial growth factor receptor signaling pathway; is a positive regulation of endothelial cell chemotaxis
